# tapasin binding

Organism: Mus musculus
Source: Gene Ontology annotations
Aspect: molecular function
Evidence codes: ISO sequence orthology; ISS sequence or structural similarity

Binding to tapasin, a member of the MHC class I loading complex which bridges the TAP peptide transporter to class I molecules.

Genes annotated directly (2):
- Tap2 (transporter 2, ATP-binding cassette, sub-family B (MDR/TAP)): enables, ISS; ISO
- Tap1 (transporter 1, ATP-binding cassette, sub-family B (MDR/TAP)): enables, ISO

Identifier: GO:0046980
Synonyms: TAP binding protein binding
Parent terms: is a protein binding
